Organism: Homo sapiens
Source: Gene Ontology annotations
Aspect: biological process
Evidence codes: IMP mutant phenotype

Genes annotated directly (1):
- STRA6 (signaling receptor and transporter of retinol STRA6): involved in, IMP PMID:17273977

Further genes annotated to more specific terms (29):
ADORA2A, AGRP, CFAP20, CRH, DRD2, GHRH, GHRHR, GHRL, GHSR, GRIA1, GRP, GRPR, INSL5, MC1R, MEF2C, MTNR1B, NLGN1, NPAS2, NPS, NPY, NPY1R, NR4A3, OPN3, OPRK1, PENK,
PTGER1, SGIP1, UCN, VPS35

GO term: positive regulation of behavior
Any process that activates or increases the frequency, rate or extent of behavior, the internally coordinated responses (actions or inactions) of whole living organisms (individuals or groups) to internal or external stimuli.
Identifier: GO:0048520
Synonyms: up regulation of behavior; up-regulation of behavior; upregulation of behavior
Parent terms: is a regulation of behavior; is a positive regulation of multicellular organismal process
Regulates: positively regulates behavior
Child terms with annotated genes: positive regulation of circadian sleep/wake cycle, wakefulness (4); positive regulation of circadian sleep/wake cycle, sleep (5); positive regulation of locomotion involved in locomotory behavior (2); positive regulation of feeding behavior (12); positive regulation of behavioral fear response (7)
